Disease: adult-onset Still's disease
Species: Rattus norvegicus
Database: Rat Genome Database disease ontology annotations
Description: A rheumatoid arthritis that is characterized by high fevers, rash, sore throat and joint pain.
Identifier: DOID:14256
Synonyms: adult-onset Still disease; adult-onset Stills disease
Parent terms: is a rheumatoid arthritis
Evidence codes: ISO sequence orthology

Genes annotated directly (2):
- Hgf (hepatocyte growth factor): ISO PMID:24387171
- Vegfa (vascular endothelial growth factor A): ISO PMID:24387171
